Organism: Homo sapiens
Source: miEAA, miRWalk GO mature

microRNAs (264):
hsa-let-7a-5p hsa-let-7b-5p hsa-let-7c hsa-let-7c-5p hsa-let-7d hsa-let-7d-5p hsa-let-7e-5p hsa-let-7f-5p hsa-miR-1-3p hsa-miR-100-5p hsa-miR-101-3p hsa-miR-103a-3p hsa-miR-106a-5p hsa-miR-106b-3p hsa-miR-106b-5p hsa-miR-107 hsa-miR-10a-3p hsa-miR-10a-5p hsa-miR-10b-5p hsa-miR-1180-3p hsa-miR-122-5p hsa-miR-1226-3p hsa-miR-1229-3p hsa-miR-124-3p hsa-miR-125a-5p
hsa-miR-125b-2-3p hsa-miR-125b-5p hsa-miR-126-5p hsa-miR-1260b hsa-miR-128-3p hsa-miR-129-5p hsa-miR-1296-5p hsa-miR-1301-3p hsa-miR-1303 hsa-miR-1307-3p hsa-miR-130a-3p hsa-miR-130b-3p hsa-miR-130b-5p hsa-miR-132-3p hsa-miR-137-3p hsa-miR-138-5p hsa-miR-140-3p hsa-miR-140-5p hsa-miR-141-3p hsa-miR-142-3p hsa-miR-143-3p hsa-miR-145-5p hsa-miR-146a-5p hsa-miR-146b-5p hsa-miR-147a
hsa-miR-148a-3p hsa-miR-148b-3p hsa-miR-149-5p hsa-miR-150-5p hsa-miR-151a-3p hsa-miR-151a-5p hsa-miR-153-3p hsa-miR-154-5p hsa-miR-155-5p hsa-miR-15a-3p hsa-miR-15a-5p hsa-miR-15b-5p hsa-miR-16-5p hsa-miR-17-3p hsa-miR-17-5p hsa-miR-181a-5p hsa-miR-181b-5p hsa-miR-181c-5p hsa-miR-182-5p hsa-miR-183-5p hsa-miR-185-5p hsa-miR-186-5p hsa-miR-18a-3p hsa-miR-18a-5p hsa-miR-18b-5p
hsa-miR-1908-5p hsa-miR-190a-5p hsa-miR-191-5p hsa-miR-1914-5p hsa-miR-192-5p hsa-miR-193a-5p hsa-miR-193b-3p hsa-miR-194-5p hsa-miR-196a-5p hsa-miR-196b-5p hsa-miR-197-3p hsa-miR-199a-5p hsa-miR-19a-3p hsa-miR-19b-3p hsa-miR-200c-3p hsa-miR-203a-3p hsa-miR-204-5p hsa-miR-205-5p hsa-miR-208a-3p hsa-miR-208b-3p hsa-miR-20a-5p hsa-miR-20b-5p hsa-miR-21-5p hsa-miR-210-3p hsa-miR-211-5p
hsa-miR-2116-3p hsa-miR-214-3p hsa-miR-215-5p hsa-miR-216a-5p hsa-miR-217-5p hsa-miR-218-5p hsa-miR-219a-5p hsa-miR-22-3p hsa-miR-221-3p hsa-miR-222-3p hsa-miR-224-5p hsa-miR-23a-3p hsa-miR-23b-3p hsa-miR-24-3p hsa-miR-25-3p hsa-miR-26a-5p hsa-miR-26b-3p hsa-miR-26b-5p hsa-miR-27a-3p hsa-miR-27b-3p hsa-miR-28-3p hsa-miR-28-5p hsa-miR-296-3p hsa-miR-296-5p hsa-miR-298
hsa-miR-299-5p hsa-miR-29a-3p hsa-miR-29b-3p hsa-miR-29c-3p hsa-miR-29c-5p hsa-miR-301a-3p hsa-miR-302a-3p hsa-miR-302b-3p hsa-miR-302c-3p hsa-miR-302d-3p hsa-miR-30a-3p hsa-miR-30a-5p hsa-miR-30b-5p hsa-miR-30c-2-3p hsa-miR-30c-5p hsa-miR-30d-5p hsa-miR-30e-3p hsa-miR-30e-5p hsa-mir-31 hsa-miR-31-3p hsa-miR-31-5p hsa-miR-3176 hsa-miR-3187-3p hsa-miR-32-5p hsa-miR-3200-3p
hsa-miR-320a-3p hsa-miR-320b hsa-miR-320c hsa-miR-324-3p hsa-miR-324-5p hsa-miR-326 hsa-miR-328-3p hsa-miR-330-5p hsa-miR-331-3p hsa-miR-335-5p hsa-miR-339-5p hsa-miR-33a-5p hsa-miR-33b-5p hsa-miR-340-3p hsa-miR-340-5p hsa-miR-342-3p hsa-miR-342-5p hsa-miR-345-5p hsa-miR-346 hsa-miR-34a-5p hsa-miR-34b-3p hsa-miR-361-5p hsa-miR-3615 hsa-miR-363-3p hsa-miR-365a-3p
hsa-miR-369-5p hsa-miR-372-3p hsa-miR-373-3p hsa-miR-374a-5p hsa-miR-374b-5p hsa-miR-375-3p hsa-miR-376a-3p hsa-miR-376a-5p hsa-miR-376b-3p hsa-miR-376c-3p hsa-miR-378a-3p hsa-miR-378a-5p hsa-miR-378c hsa-miR-3909 hsa-miR-3934-5p hsa-miR-412-3p hsa-miR-421 hsa-miR-423-3p hsa-miR-423-5p hsa-miR-425-5p hsa-miR-449a hsa-miR-449b-5p hsa-miR-449c-5p hsa-miR-450b-5p hsa-miR-454-3p
hsa-miR-454-5p hsa-miR-455-3p hsa-miR-455-5p hsa-miR-484 hsa-miR-498-5p hsa-miR-500a-5p hsa-miR-501-3p hsa-miR-502-3p hsa-miR-503-5p hsa-miR-505-3p hsa-miR-505-5p hsa-miR-515-3p hsa-miR-519a-3p hsa-miR-519b-3p hsa-miR-519c-3p hsa-miR-519d-3p hsa-miR-519e-3p hsa-miR-520a-3p hsa-miR-520b-3p hsa-miR-520e-3p hsa-miR-520h hsa-miR-542-3p hsa-miR-548b-3p hsa-miR-550a-3p hsa-miR-550a-5p
hsa-miR-562 hsa-miR-572 hsa-miR-584-5p hsa-miR-590-3p hsa-miR-590-5p hsa-miR-615-3p hsa-miR-625-5p hsa-miR-639 hsa-miR-642a-5p hsa-miR-652-3p hsa-miR-654-3p hsa-miR-657 hsa-miR-671-5p hsa-miR-7-5p hsa-miR-708-5p hsa-miR-744-5p hsa-miR-760 hsa-miR-766-3p hsa-miR-769-3p hsa-miR-769-5p hsa-miR-877-3p hsa-miR-877-5p hsa-miR-885-5p hsa-miR-9-5p hsa-miR-92a-1-5p
hsa-miR-92a-3p hsa-miR-92b-3p hsa-miR-93-3p hsa-miR-93-5p hsa-miR-935 hsa-miR-939-5p hsa-miR-940 hsa-miR-941 hsa-miR-942-5p hsa-miR-96-5p hsa-miR-98-5p hsa-miR-99a-5p hsa-miR-99b-3p hsa-miR-99b-5p

microRNA set: GO0046872 metal ion binding
